absent oocytes
Mus musculus, Mouse Genome Informatics, Mammalian Phenotype annotations of single-gene genotypes

absence of mature germ cells in the female

Identifier: MP:0004805
Parent terms: is a absent gametes; is a decreased oocyte number

Genes whose perturbation gives this phenotype (35):
- Terb1 (telomere repeat binding bouquet formation protein 1): Terb1<tm1a(KOMP)Mbp>/Terb1<tm1a(KOMP)Mbp> PMID:24413433
- Fshr (follicle stimulating hormone receptor): Fshr<tm1Saco>/Fshr<+> PMID:12135868
- Elavl2 (ELAV like RNA binding protein 2): Elavl2<tm1.2Ysa>/Elavl2<tm1.2Ysa> PMID:31657143
- Cdk2 (cyclin dependent kinase 2): Cdk2<tm1Kald>/Cdk2<tm1Kald> PMID:14561402
- Rec8 (REC8 meiotic recombination protein): Rec8<tm1Mjm>/Rec8<tm1Mjm> PMID:15935783
- Morc2b (microrchidia 2B): Morc2b<tm1Jw>/Morc2b<tm1Jw> PMID:29329290
- Atm (ataxia telangiectasia mutated): Atm<tm1Awb>/Atm<tm1Awb> PMID:8689683; Atm<tm1Bal>/Atm<tm1Bal> PMID:8843194
- Slx4 (SLX4 structure-specific endonuclease subunit): Slx4<tm1a(EUCOMM)Wtsi>/Slx4<tm1a(EUCOMM)Wtsi> PMID:21240276
- Rad21l (RAD21-like (S. pombe)): Rad21l<tm1Yow>/Rad21l<tm1Yow> PMID:24589552
- 4930447C04Rik (RIKEN cDNA 4930447C04 gene): 4930447C04Rik<em1Amp>/4930447C04Rik<em1Amp> PMID:27796301
- Mcmdc2 (minichromosome maintenance domain containing 2): Mcmdc2<tm3b(EUCOMM)Hmgu>/Mcmdc2<tm3b(EUCOMM)Hmgu> PMID:27760146
- Stra8 (stimulated by retinoic acid gene 8): Stra8<tm1.1Nbg>/Stra8<tm1.1Nbg> PMID:18799790
- Zcwpw1 (zinc finger, CW type with PWWP domain 1): Zcwpw1<em1Kliu>/Zcwpw1<em1Kliu> PMID:31453335
- Wdr62 (WD repeat domain 62): Wdr62<tm3a(EUCOMM)Hmgu>/Wdr62<tm3a(EUCOMM)Hmgu> PMID:34059773
- Sohlh1 (spermatogenesis and oogenesis specific basic helix-loop-helix 1): Sohlh1<tm1Rajk>/Sohlh1<tm1Rajk> PMID:16690745
- Meioc (meiosis specific with coiled-coil domain): Meioc<tm1a(KOMP)Wtsi>/Meioc<tm1a(KOMP)Wtsi> PMID:26742488
- Syce1 (synaptonemal complex central element protein 1): Syce1<em1Rrca>/Syce1<em1Rrca> PMID:32402064
- Rbm46 (RNA binding motif protein 46): Rbm46<em1Rpc>/Rbm46<em1Rpc> PMID:36129965
- Nbn (nibrin): Nbn<tm1Xu>/Nbn<tm1Xu> PMID:11889050
- 1700028K03Rik (RIKEN cDNA 1700028K03 gene): 1700028K03Rik<em1Jzc>/1700028K03Rik<em1Jzc> PMID:30949703
- Msh5 (mutS homolog 5): Msh5<tm1Htr>/Msh5<tm1Htr> PMID:10072381; Msh5<em1Jzc>/Msh5<em1Jzc> PMID:28175301
- mt-Tk (tRNA lysine, mitochondrial): mt-Tk<m1> PMID:24510903
- Lhx8 (LIM homeobox protein 8): Lhx8<tm1Lmgd>/Lhx8<tm1Lmgd> PMID:18509161
- Prdm1 (PR domain containing 1, with ZNF domain): Prdm1<tm1.1Clme>/Prdm1<tm1.1Liz> PMID:19737919
- Kit (Kit proto-oncogene receptor tyrosine kinase): Kit<tm1Bpr>/Kit<tm1Bpr> PMID:16061643
- Spata22 (spermatogenesis associated 22): Spata22<repro42>/Spata22<repro42> PMID:22011390; Spata22<repro42>/Spata22<tm1a(KOMP)Wtsi> PMID:28297563; Spata22<tm1a(KOMP)Wtsi>/Spata22<tm1a(KOMP)Wtsi> PMID:28297563
- Nobox (NOBOX oogenesis homeobox): Nobox<tm1Rajk>/Nobox<tm1Rajk> PMID:15326356
- Majin (membrane anchored junction protein): Majin<em1Smtb>/Majin<em1Smtb> PMID:34326397; Majin<em2Smtb>/Majin<em2Smtb> PMID:34326397
- Dmc1 (DNA meiotic recombinase 1): Dmc1<tm1Jcs>/Dmc1<tm1Jcs> PMID:22549958; Dmc1<tm1Tkm>/Dmc1<tm1Tkm> PMID:9660954
- Stag3 (STAG3 cohesin complex component): Stag3<TgTn(sb-cHS4,Tyr)2312COve>/Stag3<TgTn(sb-cHS4,Tyr)2312COve>
- Meiob (meiosis specific with OB domains): Meiob<tm1.1Ics>/Meiob<tm1.1Ics> PMID:24068956
- Trim37 (tripartite motif-containing 37): Trim37<Gt(RRO307)Byg>/Trim37<Gt(RRO307)Byg> PMID:27044324
- Sun1 (Sad1 and UNC84 domain containing 1): Sun1<tm1Mhan>/Sun1<tm1Mhan> PMID:17543860; Sun1<tm1.1Ktj>/Sun1<tm1.1Ktj> PMID:19211677
- Atr (ataxia telangiectasia and Rad3 related): Atr<tm1Ofc>/Atr<tm1Ofc> PMID:19620979
- Bcl2 (B cell leukemia/lymphoma 2): Bcl2<tm1Sjk>/Bcl2<tm1Sjk> PMID:7628407
